Organism: Mus musculus (genes given as human orthologs)
Source: Harmonizome dataset MPO Gene-Phenotype Associations
Set type: phenotype
Association: gene-phenotype associations from phenotyping studies of knockout mice
Measurement: association by various assays depending on phenotype

Genes (10):
TP53BP1, TIGAR, PRKDC, SIRT6, ATR, FANCC, MTF1, ATMIN, SMC1A, CHD2

Set: increased cellular sensitivity to alkylating agents
greater incidence of cell death following exposure to agents that cause DNA damage (Mammalian Phenotype Ontology, MP_0008402)
Link: http://www.informatics.jax.org/searches/Phat.cgi?id=MP:0008402
